Cell type: Neural crest cell, Undefined, Infantile Hemangiomas
Species: Homo sapiens
Database: CellMarker 2.0
Cell Ontology: CL:0011012
Papers: Infantile hemangiomas exhibit neural crest and pericyte markers. Annals of plastic surgery 2014 (PMID 24401806)
Tissue: Undefined
Condition: Infantile Hemangiomas

Marker genes (2):
- CSPG4 (chondroitin sulfate proteoglycan 4): reported as NG2; experiment (PMID 24401806)
- Nestin: experiment (PMID 24401806)
